Disease: islet cell tumor
Species: Danio rerio
Database: Alliance of Genome Resources disease annotations
Description: A pancreatic cancer that is located in the pancreatic islet cells.
Identifier: DOID:1799
Synonyms: endocrine pancreas cancer; islet cell neoplasm; islet cell tumour; islet of Langerhans tumor; malignant pancreatic endocrine tumor; malignant pancreatic endocrine tumour
Parent terms: is a neuroendocrine tumor; is a pancreatic cancer; is a Pancreatic Neoplasms
Child terms with annotated genes: pancreatic endocrine carcinoma (11); non-functioning pancreatic endocrine tumor (2)
Evidence codes: IEA electronic annotation

Associated genes (4):
- pcsk1 (proprotein convertase subtilisin/kexin type 1): marker via orthology, IEA based on Pcsk1 (Rno)
- atrx (ATRX chromatin remodeler): marker via orthology, IEA based on ATRX (Hsa)
- cdk4 (cyclin dependent kinase 4): marker via orthology, IEA based on CDK4 (Hsa)
- daxx (death domain associated protein): implicated via orthology, IEA based on DAXX (Hsa)

Further genes annotated to more specific terms (11):
btc, cdk6, igf1ra, igf1rb, men1, met, mgmt, pgfa, pgfb, slc2a2, sstr1b
